Gene list: LINC02233
Species: Homo sapiens
Database: Enrichr library lncHUB lncRNA Co-Expression
Set type: genes whose expression correlates most with the named gene across public RNA-seq samples
Resource: https://amp.pharm.mssm.edu/lnchub/

Genes (100):
ABCA12, ABCC11, ABCC12, ADSS2, AKAP5, ALCAM, ALDH3B2, AR, ARSH, ATG16L1, CALCOCO2, CATSPERB, CCDC160, CCDC172, CD164, CEP15, CLTC, COL10A1, CRAT, CYP1B1, CYP4Z1, DOP1B, EFHD1, ENAH, FAM241A,
FGFR2, FIG4, FOXA1, FOXO3, GALNT6, GGCT, GGPS1, GLYATL1B, GLYATL2, H4C8, HOXC10, HOXC11, IL13RA1, IRX5, ITGB6, JADE3, KIF16B, KYNU, LGALS8, LMX1B, LRRC59, LTF, MED23, MGAT4A, MPHOSPH6,
MPV17L, MUCL1, NCBP2L, NVL, OR9I1, ORMDL3, PHF20, PIK3R3, PLAAT2, PLEKHF2, PRLR, PRRC1, PRXL2A, PSMD5, PYDC1, RAD21L1, RASA1, SAR1A, SCYL3, SEC16A, SEC23IP, SEC63, SERTAD4, SH2D4B, SIDT1,
SLC2A10, SLC35B1, SLC35D4, SMIM14, SNPH, SPINK8, SPOPL, SPTLC2, SUCO, SUSD2, SYDE2, TC2N, TFAP2B, TMEM254, TMEM268, TMEM62, TMEM86A, TOMM7, TRIM3, UBE2Z, WDR11, WFDC6, ZBTB24, ZNF652, ZNF860
